Organism: Homo sapiens
Source: Harmonizome dataset DISEASES Text-mining Gene-Disease Association Evidence Scores
Set type: disease
Association: gene-disease associations from automated text-mining of biomedical literature
Measurement: association by text-mining

Genes (22):
- GALNS (galactosamine (N-acetyl)-6-sulfatase)
- SUMF1 (sulfatase modifying factor 1)
- ARSH (arylsulfatase family member H)
- LGSN (lengsin, lens protein with glutamine synthetase domain)
- CRTAP (cartilage associated protein)
- PEX6 (peroxisomal biogenesis factor 6)
- APRT (adenine phosphoribosyltransferase)
- PEX2 (peroxisomal biogenesis factor 2)
- P3H1 (prolyl 3-hydroxylase 1)
- GLB1 (galactosidase beta 1)
- ACAT1 (acetyl-CoA acetyltransferase 1)
- PPIB (peptidylprolyl isomerase B)
- PTK2B (protein tyrosine kinase 2 beta)
- ARSB (arylsulfatase B)
- M6PR (mannose-6-phosphate receptor, cation dependent)
- BCS1L (BCS1 ubiquinol-cytochrome c reductase complex chaperone)
- IDUA (alpha-L-iduronidase)
- CYBA (cytochrome b-245 alpha chain)
- SOX9 (SRY-box transcription factor 9)
- COL1A1 (collagen type I alpha 1 chain)
- ACAN (aggrecan)
- COL1A2 (collagen type I alpha 2 chain)

Gene set: mucopolysaccharidosis iv
A mucopolysaccharidosis characterized by a deficiency of the lysosomal enzymes galactose 6-sulfate sulfatase (Type A) or beta-galactosidase (Type B) needed to break down the keratan sulfate sugar chain. (Human Disease Ontology, DOID_12804)
